Organism: Gallus gallus
Source: Gene Ontology annotations
Aspect: cellular component
Evidence codes: IBA biological aspect of ancestor; IEA electronic annotation; ISS sequence or structural similarity

Genes annotated directly (5):
- MAEL (maelstrom spermatogenic transposon silencer): located in, IEA
- TDRD1 (tudor domain containing 1): is active in, IBA | located in, IEA
- TDRD7 (tudor domain containing 7): is active in, IBA | located in, IEA
- PIWIL1 (piwi like RNA-mediated gene silencing 1): is active in, IBA | located in, ISS
- HENMT1 (HEN methyltransferase 1): located in, ISS

Genes annotated directly: is active in, IBA (7):
DDX3X DDX4 HELZ LOC121107539 MOV10 SNRPGP15 TDRKH

Further genes annotated to more specific terms (3):
- ASZ1 (ankyrin repeat, SAM and basic leucine zipper domain containing 1)
- TDRD9 (tudor domain containing 9)
- TDRD5 (tudor domain containing 5)

GO term: P granule
A small cytoplasmic, non-membranous RNA/protein complex aggregate in the primordial germ cells of many higher eukaryotes.
Identifier: GO:0043186
Parent terms: is a cytoplasmic ribonucleoprotein granule; part of germ plasm
Child terms with annotated genes: pi-body (3); piP-body (2)
